# galactose binding

Organism: Drosophila melanogaster
Source: Gene Ontology annotations
Aspect: molecular function
Evidence codes: IDA direct assay; ISS sequence or structural similarity

Binding to aldohexose galactose (galacto-hexose), a common constituent of many oligo- and polysaccharides.

Genes annotated directly (14):
- Lectin-galC1 (Galactose-specific C-type lectin): enables, IDA PMID:16475980; IDA PMID:8702748
- lectin-37Db (lectin-37Db): enables, IDA PMID:16475980; ISS PMID:10441526
- CG43055 (uncharacterized protein): enables, ISS
- lectin-46Cb (lectin-46Cb): enables, ISS PMID:10441526
- lectin-22C (lectin-22C): enables, ISS PMID:10441526
- lectin-28C (lectin-28C): enables, ISS PMID:10441526
- lectin-24A (lectin-24A): enables, ISS PMID:10441526
- Acp29AB (Accessory gland protein 29AB): enables, ISS PMID:10441526
- lectin-46Ca (lectin-46Ca): enables, ISS PMID:10441526
- lectin-33A (lectin-33A): enables, ISS PMID:10441526
- lectin-21Ca (lectin-21Ca): enables, ISS PMID:10441526
- lectin-37Da (lectin-37Da): enables, IDA PMID:16475980; ISS PMID:10441526
- lectin-29Ca (lectin-29Ca): enables, ISS PMID:10441526
- lectin-30A (lectin-30A): enables, ISS PMID:10441526

Identifier: GO:0005534
Parent terms: is a monosaccharide binding
